# cytoskeletal protein binding

Organism: Sus scrofa
Source: Gene Ontology annotations
Aspect: molecular function
Further genes annotated only to more specific terms: 677
Evidence codes: IEA electronic annotation

Binding to a protein component of a cytoskeleton (actin, microtubule, or intermediate filament cytoskeleton).

Genes annotated directly: enables, IEA (48):
- ACTN1 (actinin alpha 1)
- ACTN2 (actinin alpha 2)
- ACTN4 (actinin alpha 4)
- ALDOA (aldolase, fructose-bisphosphate A)
- ANXA2 (annexin A2)
- CACNA1D (calcium voltage-gated channel subunit alpha1 D)
- CALD1 (caldesmon 1)
- CORO1A (coronin 1A)
- CTNNA1 (catenin alpha 1)
- DES (desmin)
- DIAPH3 (diaphanous related formin 3)
- DLG5 (discs large MAGUK scaffold protein 5)
- DUSP3 (dual specificity phosphatase 3)
- EPB41 (erythrocyte membrane protein band 4.1)
- EPB41L1 (erythrocyte membrane protein band 4.1 like 1)
- EPB41L2 (erythrocyte membrane protein band 4.1 like 2)
- EPB41L3 (erythrocyte membrane protein band 4.1 like 3)
- EPB41L4A (erythrocyte membrane protein band 4.1 like 4A)
- EPB41L4B (erythrocyte membrane protein band 4.1 like 4B)
- EPB41L5 (erythrocyte membrane protein band 4.1 like 5)
- EZR (ezrin)
- FARP2 (FERM, ARH/RhoGEF and pleckstrin domain protein 2)
- FLNC (filamin C)
- FRMD3 (FERM domain containing 3)
- FRMD5 (FERM domain containing 5)
- KIF3A (kinesin family member 3A)
- KRT2 (keratin 2)
- LIN7C (lin-7 homolog C, crumbs cell polarity complex component)
- LSP1 (lymphocyte specific protein 1)
- MSN (moesin)
- MYLIP (myosin regulatory light chain interacting protein)
- MYO19 (myosin XIX)
- MYPN (myopalladin)
- NEBL (nebulette)
- NF2 (NF2, moesin-ezrin-radixin like (MERLIN) tumor suppressor)
- PACSIN1 (protein kinase C and casein kinase substrate in neurons 1)
- PACSIN3 (protein kinase C and casein kinase substrate in neurons 3)
- PDLIM3 (PDZ and LIM domain 3)
- PKD2L1 (polycystin 2 like 1, transient receptor potential cation channel)
- PLEC (plectin)
- PTPN3 (protein tyrosine phosphatase non-receptor type 3)
- PTPN4 (protein tyrosine phosphatase non-receptor type 4)
- RDX (radixin)
- SLC4A1 (solute carrier family 4 member 1)
- SLC8A1 (solute carrier family 8 member A1)
- SPEF1 (sperm flagellar 1)
- TNNC1 (troponin C1, slow skeletal and cardiac type)
- TOR1AIP1 (torsin 1A interacting protein 1)

Identifier: GO:0008092
Parent terms: is a protein binding
Child terms with annotated genes: actin binding (315); tropomyosin binding (12); tubulin binding (300); myosin binding (49); vinculin binding (4); kinesin binding (28); troponin C binding (3); ankyrin binding (15); spectrin binding (18); filamin binding (8); troponin I binding (4); troponin T binding (3); titin binding (5); telethonin binding (3); dynactin binding (8); actinin binding (24); tau protein binding (9); FATZ binding (1)
